# POU3F3 (POU class 3 homeobox 3)

Organism: Homo sapiens
Source: ChEA3 tissue library, ovary
Content: genes co-expressed with the factor in samples of this tissue

Co-expressed genes (300):
TLX2, DNER, SCIN, RELN, HAVCR1, VSTM2B, POU3F2, NKX6-3, NALF1, CTD-2547E10.3, NPNT, ATP5PBP2, KLHL13, SRGN, SP9, LANCL1, IGFBP7, TFAP2B, DMRTA2, BICC1, SPNS2, GALNT11, GALNT14, OGFRL1, NDUFB4P8,
RPL7AP28, RP11-803A13.1, HOXA10, ADGRG6, KCNJ9, AC010970.2, UNC93B7, LBX2, MSX2, RP11-405F3.2, RP11-537H15.4, RNF224, RP11-536C10.21, GGT4P, BARX1, SMTNL2, AC018892.9, SNX10, PURG, ADAM21, ACO1, FIBCD1, KRTAP10-4, OPN3, HSPA4L,
RPL23AP10, LCE1E, ADAM9, SLC16A6, MRC2, SNPH, FLRT3, OTUB2, PCDH20, ACOT9, BMP6P1, KCNIP1, FAT1, ITGB1, PEG10, USH1C, FAM47B, C12orf75, FXYD6-FXYD2, AKR1B1P4, HOXA10-HOXA9, SLC16A4, GAS2L3, NPPC, POGLUT2,
FXYD2, EML1, TMEM178B, EREG, GLRB, CYP26C1, GPRIN2, MADCAM1, TMEM150B, RDH10, IGLVV-58, NPM2, TMEM47, PDK4, COL4A1, SLC1A1, AKR1B1, NF2, CNTNAP1, PAQR5, ZNF628, LAMA1, DDIT4, MICU1, NQO1,
ACBD5, EPS8L2, OR10B1P, PON2, HOXA9, CRYZ, UBASH3B, IFNWP19, RPS15P9, SPNS3, LRATD2, CYTL1, RP11-31H15.2, RP11-147L13.7, PLEKHF1, MATCAP2, ATP11A, LRFN3, MYO1E, P3H2, RIMBP3C, TGFA, CCDC74B, MLC1, PFKP,
SLC2A13, CD24, TCHH, WSCD1, RNF182, HDGFP1, PITX3, PFKL, RPSAP24, CDKN1A, COL18A1, ALOX12B, AK4P3, WWC2, RP11-262H14.5, MYOF, RP11-402G3.3, SFRP1, EIF4A2P2, HMGN1P16, SLC39A10, AC008427.2, LL22NC03-30E12.13, DSPP, NKX2-4,
CRIM1, RP11-427E4.1, EDIL3, RP11-123G9.1, ZNF816-ZNF321P, HKDC1, SPRING1, PTGER1, ALG12, RP11-178C3.7, HSBP1, CTB-60B18.22, PGAM1, KIFBP, B4GAT1, TMEM233, IKBIP, SLC2A6, VCAN, SEMA4F, AC015922.5, RP1-169K13.3, RHOB, AK5, PALM3,
RP5-905H7.10, DNASE1L1, LTC4S, TUBGCP2, NT5CP2, RP11-21G15.1, FAS, DGCR6, RP11-475E11.9, GPX7, CCNO, LAMB1, APP, REEP2, RP11-753C18.8, NANOS3, IDE, KLHL36, GGT1, KLF3P1, PRAC2, RP11-111F5.2, FAM199X, FRG2JP, RP11-578F21.2,
BEGAIN, BFSP1, GTPBP6, IGKV1OR-3, DUSP9, FLG, AF146191.1, GLS, CICP1, RP5-1100E15.4, UBTD1, SSC4D, ITGAV, PLCXD2, CYS1, HMSD, TLCD4, ASCL5, LCN10, DPYSL2, EPAS1, RAB9A, CARMIL1, SERP2, ANP32CP,
CYFIP1, ARSJ, APAF1, LRCOL1, TMED5, HMX2, LCN8, SULF2, PTTG1IP, RP11-520B13.8, TET1P1, HOXA11, RAB32, ZNF316, TLX3, OGDHL, IQCJ-SCHIP1, F2R, TLL2, AP1S2, C1DP1, TNFRSF10B, PPIAL4C, GULP1, DOCK1,
SLC25A47P1, TUBB3, PITPNM1, PFKFB3, CA5B, LGALS1, WDR47, QPCT, FNDC11, P3H3, SPAG1, NCOA4, CEL, EIF3FP1, TM2D2, KISS1R, TMEM198, GABARAPL1, PRKAG2, GDF15, PRDM15, GDA, NEK4P2, ABCA3, LCNL1,
FZD10, TAS1R1, GINM1, HOXA5, MINPP1, GSTCD, RP1-139G21.4, RBBP8NL, ULBP2, MATN4, RP11-366M4.12, TPO, NTN4, ORAI1, SYCE1L, CSGALNACT1, P4HA1, COPS4, MED28P1, DPY19L1, SLC18A3, CLTRN, TERF1P5, APEH, SNX18P26
